Bcl-x messenger RNA (BCL2L1 mRNA)
Therapeutic Target Database, literature-reported target

Gene: BCL2L1
Synonyms: Bcl2like protein 1 (mRNA); Bcl2L1 (mRNA); Bcl2-L-1 (mRNA); Bcl-XL (mRNA); Bcl-2-like protein 1 (mRNA); BCLX (mRNA); BCL2L (mRNA); Apoptosis regulator Bcl-X (mRNA)
Class: mRNA target
Function: Inhibits activation of caspases. Appears to regulate cell death by blocking the voltage-dependent anion channel (VDAC) by binding to it and preventing the release of the caspase activator, CYC1, from the mitochondrial membrane. Also acts as a regulator of G2 checkpoint and progression to cytokinesis during mitosis. Potent inhibitor of cell death.

Drugs by highest clinical status
Terminated: PURPUROGALLIN (inhibitor)
Investigative: ISIS 11219; ISIS 11220; ISIS 11224; ISIS 11223; ISIS 16010; ISIS 16009; ISIS 15998; ISIS 11221; ISIS 15999; ISIS 16005; 4,5-dibenzylbenzene-1,2-diol (inhibitor); TW-37 (inhibitor); QEDIIRNIARHLAQVGDSMDR (inhibitor)
